Gene list: nitrate reductase complex
Species: Homo sapiens
Database: Harmonizome dataset COMPARTMENTS Text-mining Protein Localization Evidence Scores
Description: An enzyme complex that catalyzes the formation of nitrate from nitrite with the concomitant reduction of an acceptor. (Gene Ontology, GO_0009325)
Set type: cellular component
Association: protein-cellular component associations from automated text-mining of biomedical literature
Measurement: association by text-mining

Genes (9):
CPSF4, QTRT1, NIT1, NARS1, SAMHD1, LATS1, CYB5A, CANX, DECR1
